Organism: Drosophila melanogaster
Source: FlyEnrichr library GO Biological Process 2018
Set type: genes annotated to a Gene Ontology biological process

Genes (84):
Ubx, eya, Obsc, Pfk, Pten, sd, rhea, Tpi, org-1, crp, coro, ebd2, Gapdh1, pll, Kdm2, Gug, mTor, ebd1, how, ap, Mhc, lola, spdi, EloB, akirin,
lmd, Thor, pav, Sin3A, Akt, insc, Cf2, sr, cora, rt, tx, nau, lms, Git, Kdm5, tub, skd, chn, Tl, fliI, InR, Stat92E, Poxm, pyr, ths,
nsl1, kn, CG14260, S6k, hts, CG9961, nom, Gyc76C, tw, Pgk, Pglym78, exd, vg, PyK, foxo, sls, unc-45, tum, E(spl)mdelta-HLH, C3G, salm, CG5800, Pkg21D, mbl, ast,
ewg, Alh, spz, htl, Sply, sing, fln, hth, CG8578

Set: somatic muscle development (GO:0007525)
